Regulator: Hlf (HLF transcription factor, PAR bZIP family)
Species: Mus musculus
Database: RegNetwork

Targets (8):
- Bmal1 (basic helix-loop-helix ARNT like 1)
- Cpb2 (carboxypeptidase B2)
- Creb1 (cAMP responsive element binding protein 1)
- Dbp (D site albumin promoter binding protein)
- Esrrg (estrogen-related receptor gamma)
- Gata2 (GATA binding protein 2)
- Ikbkg (inhibitor of kappaB kinase gamma)
- Rorb (RAR-related orphan receptor beta)
